Organism: Homo sapiens
Source: Harmonizome dataset CCLE Cell Line Gene CNV Profiles
Set type: cell line
Association: gene-cell line associations by copy number variation of gene across cell lines
Measurement: copy number variation by microarray

High copy number (397):
CRYBB2P1 CRYBB3 CRYBB2 SNRPD3 LRRC75B GGT1 GUCD1 MIAT CRYBA4 MIR548J LHFPL7 LOC100128531 KIAA1671 IGLL3P HPS4 SRRD TFIP11 ASPHD2 TPST2 GSTT4 BCRP3 POM121L10P GGT5 POM121L9P GRK3
TOP1P2 PIWIL3 UPB1 ADORA2A SPECC1L ADORA2A-AS1 CRYBB1 SGSM1 LRP5L MMP11 ZNF70 C22orf15 VPREB3 CHCHD10 SEZ6L SUSD2 SMARCB1 MIF-AS1 MIF DERL3 SLC2A11 GUSBP11 IGLL1 ZDHHC8BP RGL4
CES5AP1 VPREB1 POM121L1P GGTLC2 CABIN1 LOC729737 PLEKHF1 TOP3B MYO18B BMS1P20 DDT DDTL PRAME LOC648691 ZNF280B ZNF280A PPM1F SYCE1 SPRNP1 FBXW4P1 IGLL5 YPEL1 GSTT2B SEPT5-GP1BB SEPTIN5
GP1BB SCART1 CYP2E1 RAB36 BCR DRICH1 MIR130B MIR301B PPIL2 YDJC CCDC116 SDF2L1 MAPK1 MIR650 MIR4761 MIR185 ARVCF TXNRD2 RTL10 DRAM1 COMT MICAL2 WASHC3 DAW1 IGF1
PMCH NUP37 PARPBP UBE2L3 C12orf42 STAB2 TANGO2 MIR1306 MIR3618 TRMT2A DGCR8 TBX1 SLC41A2 GNB1L TCP11L2 CKAP4 NUAK1 ASCL1 LINC00485 ALDH1L2 RANBP1 ZDHHC8 LOC388849 LOC284865 LINC00896
MIR1286 UTP20 SPIC ARL1 MYBPC1 SYCP3 CHPT1 GNPTAB SLC17A8 GAS2L3 ANO4 SLC5A8 NR1H4 PAH HIC2 MIR3922 WASHC4 MIR135A2 MIR4303 MIR1251 BST1 CD38 NT5DC3 TMEM263 MTERF2
RTN4R ACTR6 GOLGA2P5 MIR1827 DEPDC4 SCYL2 TMEM191C GNAZ RSPH14 NEDD1 TDG UQCC6 HSP90B1 MIR3652 TTC41P LOC100505978 CRY1 PI4KAP2 SLC9A7P1 LOC643770 C12orf75 VEZT MIR331 MIR3685 NFYB
HCFC2 RIC8B RFX4 LOC100287944 APPL2 USP44 EID3 SLC25A3 SNORA53 NOPCHAP1 RMST GLT8D2 OR5L2 SNRPF METAP2 TMPO-AS1 TMPO AMDHD1 OR5D13 OR5D18 OR5D14 OR5L1 ELK3 CDK17 GARIN6
PALLD NTN4 HAL LTA4H POM121L4P TMEM191A MED15 LRRC74B P2RX6P SLC7A4 P2RX6 GJB3 GJA4 IKBIP APAF1 OR5D16 DDX60L AIFM3 LZTR1 THAP7-AS1 THAP7 LRRC74BNL TRIM51 BCRP2 POLB
PI4KAP1 TMEM191B RIMBP3 CRKL CHST11 OR5I1 DLGAP3 SMIM12 OR10AG1 IKBKB TXNRD1 SERPIND1 SNAP29 CCL25 ELAVL1 MIR4486 NAV2-AS4 OR5W2 CSRP3 E2F8 NAV2-AS5 ZDHHC13 MRGPRX2 CCDC38 MIR4694
LOC100126784 FBN3 PI4KA BLTP3B DBX1 RIC3 LMO1 OR5P3 TUB NLRP10 EIF3F OR10A6 OR10A3 PTPN5 OR5E1P OR56B1 TRIM34 LOC283299 TMEM86A OR52N4 UBQLN3 OR52H1 UBQLNL RBMXL2 ZNF214
OR52E2 NLRP14 OR52A5 OR52A1 OR52B6 ARFIP2 TIMM10B OR2AG1 OR6A2 OR2AG2 OR10A2 OR2D2 OR10A4 RRP8 ILK TAF10 DNHD1 GVINP1 TPP1 DCHS1 OR10A5 OR52D1 OR2D3 MRPL17 TRIM5
TRIM22 SLC6A5 OR56A1 HPX SPTY2D1 MISFA UEVLD LDHAL6A TSG101 IGSF22 OR52L1 HTATIP2 OR51B2 OR51B6 ZNF215 OR51L1 MMP26 OR51B4 ASCL3 OR51M1 OR52J3 SYT9 TPH1 ZNF728 OR56B4
RPL27A SNORA3B SNORA3A TRIM66 OR51Q1 SNORA23 HBE1 HBD OR56A5 OR56A3 AKIP1 C11orf16 HBBP1 SMPD1 APBB1 HBB OR51V1 LDHC OR56A4 KCNC1 MYOD1 HPS5 OR52E6 TMEM9B NRIP3
OR52N2 MRGPRX3 SAA3P SAA1 TRIM3 SAAL1 OR51I1 OVCH2 CYB5R2 DGCR6L DENND2B OLFML1 SERGEF OR51I2 CNGA4 C11orf42 OR52W1 FHIP1B OR52B2 SAA2-SAA4 LOC494141 MRGPRX4 SAA4 SAA2 IPO7
FANCF SCUBE2 MIR5691 KRT8P41 OR51B5 STK33 PRMT3 ZNF143 LOC644656 HBG2 OR7E14P ABCC8 KCNJ11 NCR3LG1 DENND5A GTF2H1 CAVIN3 ANO5 TNNT3 SLC17A6 ADM LYVE1

Low copy number (915):
PIK3R5, DACT2, AFDN-DT, AFDN, LOC100288974, PTPN3, MEI1, LINC01558, THOC5, TCP10L3, KIF25, FRMD1, CCDC134, TTLL2, UNC93A, HGC6.3, RPL3, ARID5B, MTUS1, FAM47E, E2F3, PLOD2, MBL1P, FMN1, OR10P1,
ABI1, FER1L6, RBP2, RBP1, SRGAP3, NMNAT3, SMOC2, MOXD1, PTOV1-AS1, SLC35B2, NFKBIE, TMEM151B, MIR4647, HSP90AB1, SLC29A1, CPT1C, MIR5088, ADM5, PRMT1, IRF3, BCL2L12, RCN3, SCAF1, SPATS1, MIR4642,
RRAS, NOSIP, PRRG2, PRR12, VSTM1, MIR372, MIR373, MIR371A, MIR371B, TFPT, FUZ, MED25, JOSD2, LRRC4B, ASPDH, SYT3, NR1H2, GARIN5A, POLD1, EMC10, SPIB, NAPSA, KCNC3, NAPSB, MYH14,
MIR518A2, MIR516B1, MIR517C, MIR522, MIR518E, MIR519A1, MIR527, MIR520H, MIR516A1, MIR521-1, HCRTR2, GFRAL, TARM1, FCGRT, SNORD33, SNORD35A, RPL13A, RPS11, SNORD34, SNORD35B, SNORD32A, MIR150, LENG1, PRPF31, CNOT3,
DRC5, TSEN34, FBXO9, TSKS, AP2A1, LILRB5, LILRA2, LILRB1, LILRA1, LILRP2, CDC5L, LAIR2, KIR3DX1, LAIR1, LILRA4, LENG9, CDC42EP5, FLT3LG, PIH1D1, ALDH16A1, TTYH1, LENG8, PTPRH, PGK2, CRISP2,
CRISP3, RHAG, C6orf141, GLYATL3, CACNG6, GSTA3, MRPL14, TMEM63B, NLRP12, NDUFA3, OSCAR, MYADM, MYBPC2, MIR515-2, MIR515-1, MIR520E, MIR519E, MIR520A, MIR519D, MIR520F, MIR517A, MIR526B, MIR1283-1, MIR523, MIR521-2,
MIR520C, MIR520B, MIR519C, MIR525, MIR524, MIR518F, MIR526A1, MIR518B, MIR518C, MIR518D, MIR519B, MIR518A1, MIR1283-2, MIR516B2, MIR526A2, MIR516A2, MIR519A2, CLEC11A, CAPN11, DKKL1, PTH2, SLC17A7, GFY, GPR32, ENPP4,
SNORD88C, ENPP5, TDRD6, SLC25A27, ANKRD66, PLA2G7, HNRNPA1P10, TMC4, MBOAT7, AARS2, GSTA4, CILK1, GCM1, MIR498, MIR1323, MIR512-1, MIR512-2, NCR1, LILRB2, EPS8L1, MIR4752, DNAAF3, PPP1R12C, SYT5, MMUT,
CRISP1, DEFB113, DEFB110, DEFB112, DEFB133, DEFB114, CENPQ, CD37, TEAD2, GSTA5, ZNF610, ZNF528, MIR643, ZNF880, IL17F, MIR206, MIR133B, IL17A, MCM3, TFAP2D, EFHC1, PAQR8, LINC03040, LEPROT, GSTA7P,
LOC730101, C19orf81, PPP2R1A, ZNF836, MIR517B, MIR520D, MIR520G, ZNF616, SHANK1, KASH5, SACK1B, FCAR, MIR5685, ADGRF5, RPS16P5, ELOVL5, VEGFA, GTPBP2, MAD2L1BP, RSPH9, MRPS18A, SNORD88A, SNORD88B, C19orf48P, ACP4,
KLK3, MEP1A, MIR642A, MIR642B, MEIS3, LILRA5, DPRX, LILRB4, BAG2, RAB23, TNNI3, GUCA1B, MRPS10, KLHL31, CACNG8, MIR935, CACNG7, GIPR, QPCTL, SNRPD2, MIR4324, SLC6A16, ZNF766, ZNF480, TFAP2B,
ZNF175, LINC01530, LEPR, CEACAM18, SIGLEC8, SIGLEC6, SIGLEC7, SIGLEC9, GUSBP4, KIR2DL3, ADGRF4, ADGRF1, SIGLEC17P, CD33, IGLON5, SIGLECL1, C19orf84, LIM2, NKG7, VSIG10L, ETFB, CLDND2, KLK5, LRRC73, DLK2,
TJAP1, YIPF3, POLR1C, KLK12, KLK9, KLK8, KLK11, KLK14, KLK10, CTU1, KLK13, XPO5, SIGLEC10, LOC100129083, POLH, KLKP1, KLK4, HAS1, MIR125A, MIR99B, MIRLET7E, FPR1, SPACA6, NAPA-AS1, KPTN,
NAPA, TMEM277P, KLK1, CYP39A1, FPR2, OPN5, ADGRF2P, EML2-AS1, MIR330, EML2, GPR4, SELENOW, ZNF614, TPRX1, ZNF432, DNPH1, TTBK1, SLC22A7, CRIP3, ZNF318, NOP53, SNORD23, ZNF613, ZNF350, ZNF615,
SLC8A2, BEND6, NLRP7, COL21A1, GUCA1A, LRRC1, KCNJ14, CYTH2, RASIP1, MAMSTR, FUT1, IZUMO1, FGF21, EMP3, TMEM143, ODAD1, ZNF114, CARD8-AS1, PGC, TOMM6, PRICKLE4, FRS3, TRAM2, MIR586, SNAR-F,
ZNF541, RUNX2, MIR4641, KLK6, KLK7, TBCC, ATP6V0CP3, PEX39, RPL7L1, BICRAL, ZNF649, ERCC1, POLR1G, TNFRSF21, PPM1N, FOSB, C5AR2, C5AR1, RTN2, LOC284379, PPP1R13L, PTK7, SRF, RPS9, ZNF813,
BMP5, KIAA1586, ZNF451, TNNT1, CUL9, SLC2A13, CUL7, MEA1, GNMT, KLHDC3, MRPL2, PEX6, CNPY3, PTCRA, PPP2R5D, RRP36, KLC4, NTN5, CA11, DBP, SPHK2, RPL18, TFEB, GP6, LINC01512,
LMTK3, APOBEC2, OARD1, TSPO2, TREML1, TREM2, TREML5P, TREML3P, TREM1, TREML4, NCR2, PLA2G4C, CABP5, SYNGR4, KDELR1, HSD17B14, BCAT2, BYSL, MED20, TINAG, TAF8, TMEM14A, EHD2, ZNF331, TREML2,
FOXP4, UBR2, PRPH2, TDRG1, BIRC8, FAM90A27P, VN1R4, BICRA, ZNF845, ZNF577, CRX, VASP, TPM3P9, SACK1E, SPACA4, NFYA, UNC5CL, PTCHD4, PLEKHA4, PPP1R15A, C19orf73, LIN7B, CGB3, NTF4, CGB8,
KCNA7, CGB5, CGB7, CGB2, LHB, SNAR-G1, SNRNP70, RUVBL2, SNAR-G2, CGB1, TULP2, USP49, SULT2A1, ELSPBP1, VN1R2, LINC00951, FPR3, ABCC10, ABR, DHX34, TRERF1, MARK4, CARD8, CKM, C6orf132,
TRPM4, SULT2B1, MOCS1, MLIP-IT1, PKHD1, FTL, GYS1, DHDH, ZNF841, SIGLEC12, SNAR-C3, SNAR-C4, HLA-DRB1, ZNF677, ZNF765, GSTA1, ZNF761, HRC, GRWD1, KCNK16, NUCB1, BSPH1, CCND3, KCNK17, RCAN2,
KIR3DL3, OPA3, RDH13, DST, EXD3, CLPSL2, DEF6, ZNF76, RPL10A, FANCE, ADCY10P1, PPFIA3, GRIN2D, BAX, POLR3B, HMGCLL1, TMCO5A, LINC02915, ZNF525, KIFC1, ZBTB9, LHFPL5, SRPK1, MIR5690, ARMC12,
ZBTB22, RGL2, TAPBP, DAXX, PFDN6, TEAD3, KIF6, SCUBE3, MIR1275, SMIM29, HMGA1, RPS10, NUDT3, RPS10-NUDT3, SPDEF, PACSIN1, KCNK5, LINC01016, LEMD2, MLN, SAYSD1, RPS18, B3GALT4, WDR46, MGST2,
GSTA2, UQCC2, PHF1, MIR5004, CUTA, CLPS, BAK1, GGNBP1, LINC00336, SNRPC, SOX17, TCP11, CD2AP, CLPSL1, PRKCG, TULP1, PPARD, MAPK13, TCEA1, RPS20, SNORD54, MOS, SBF1P1, BRPF3, NPBWR1,
ALKAL1, SPRED1, PPP1R18, NRM, C6orf136, DHX16, ATAT1, LOC100131047, PCSK5, RXRB, COL11A2, HLA-DPA1, HSD17B8, SLC39A7, HCG25, RING1, MIR219A1, VPS52, TSLIG3B, RASGRP1, LINC02694, ILRUN, MIR211, ITPR3, MDGA1,
SYNGAP1, LYPLA1, MRPL15, KIR2DL1, TAF11, BLTP3A, SLC26A8, MAPK14, RP1, CHCHD7, SDR16C5, LOC283710, KLF13, NSMCE3, HLA-DMB, CCDC167, PIM1, RNF8, PLAG1, TMEM68, TGS1, VARS2, MIR4640, SFTA2, DDR1,
GTF2H4, MUC21, LOC100289656, GLO1, DAAM2, WHAMMP2, LINC00968, CYP7A1, PCMTD1, HLA-DOA, BRD2, FKBPL, ATF6B, ETV7, BNIP5, HLA-DQA2, MTMR10, FAN1, BPNT2, CMTR1, CABCOCO1, KLC3, PPIL1, HLA-DMA, ATP6V1H,
CDKN1A, RAB44, TBC1D22B, TMEM217, LINC00588, LOC286177, HCG27, TCF19, POU5F1, HLA-C, MUC22, SRSF3, MUCL3, C6orf15, CDSN, LIG1, UBXN2B, PENK, SDCBP, GNL1, HLA-E, ZFAND3, PXT1, GRM4, PSORS1C2,
ANKS1A, STK38, ABCF1, MIR877, PPP1R10, PRR3, MRPS18B, C6orf89, MIR33A, OR12D2, OR11A1, OR14J1, OR10C1, OR5V1, OR12D3, SEPTIN3, TRIM27, LOC401242, OR2B3, OR2W1, LOC100129636, ZNF311, PSMB8-AS1, PSMB8, TAP2,
MIR3925, RGS20, PI16, PSORS1C1, NSMAF, RB1CC1, OR2J3, AIF1, CYP21A1P, TNXA, CYP21A2, OPRK1, SMIM45, RAI14, SREBF2, SHISA8, HLA-DRA, SNAR-A13, SNAR-C1, SNAR-C2, SNAR-A2, SNAR-C5, SNAR-A12, SNAR-A1, TSBP1,
GLP1R, WBP2NL, OR2H1, MCCD1, MTCH1, CENPM, PSORS1C3, SNORD84, HLA-DRB5, HLA-L, RPP21, NFKBIL1, ATP6V1G2, LST1, LTA, LTB, NCR3, TNF, DNAH8, HLA-F, GABBR1, UBD, HLA-DPB1, MIR4646, GPANK1,
CSNK2B, APOM, LY6G5B, LY6G5C, C6orf47, C4B_2, DXO, WHR1, C4B, C4A, MIR1236, KLK2, GREM1, SCG5, MICB, ARHGAP11A, MIR4462, LOC554223, HCG4, LOC100507651, HERC2P10, BTNL2, HERC2P9, LGSN, PNPLA1,
MAS1L, ZKSCAN4, ZSCAN26, NKAPL, TOB2P1, ZSCAN9, SCAND3, ZKSCAN3, GPX5, ZSCAN31, ZSCAN23, ZSCAN12, FGD2, RNF5, AGPAT1, EGFL8, PPT2, LOC100507547, PRRT1, PPT2-EGFL8, TOX, DDX39B, SNORD117, PDCD6IPP2, GOLGA6L7,
SUPT3H, ATP6V1G2-DDX39B, HLA-B, MOG, ZFP57, EHMT2, CFB, SNORD48, HSPA1B, SNHG32, NEU1, C2, SLC44A4, ZBTB12, SNORD52, MPIG6B, LY6G6C, LY6G6D, LY6G6F, ABHD16A, VWA7, SAPCD1, VARS1, CLIC1, LY6G6E,
DDAH2, MSH5, MSH5-SAPCD1, TNXB, SKIC2, NELFE, HLA-G, TRIM40, TRIM10, TRIM15, TRIM26, TJP1, NPAP1, SNORD116-8, SNORD116-22, SNORD116-18, SNORD116-19, SNORD116-4, SNORD116-1, SNORD116-15, SNORD116-25, SNORD116-11, SNORD116-27, SNORD116-26, SNORD116-21,
SNORD116-24, SNORD116-28, SNORD116-23, SNORD116-20, SNORD116-13, SNORD116-14, SNORD116-12, SNORD116-10, SNORD116-6, SNORD116-16, SNORD116-17, PWAR5, SNORD108, SNORD64, SNORD107, PWARSN, SNURF, PWAR1, SNORD115-2, SNORD115-1, FUT2BP, SNHG14, SNORD115-3, OR2B6, ZSCAN12P1,
ZNF165, GABRA5, GCLC, ZNF204P, ZNF391, VN1R10P, ZNF184, POM121L2, HCG23, ZKSCAN8, GPX6, PGBD1, GPSM3, PBX2, AGER

Gene set: NCIH2286
disease: small cell lung cancer; adeno- carcinoma; squamous cell carcinoma (Cell Line Ontology, CLO_0008069)
